16951165-Table1a
Homo sapiens, Harmonizome dataset GeneSigDB Published Gene Signatures

Study: PMID:16951165
Link: http://genesigdb.org/genesigdb/signaturedetail.jsp?signatureId=16951165-Table1a
Set type: PubMedID
Association: gene-PubMedID associations by PubMedID of publication reporting gene signature
Measurement: association by data aggregation

Genes (39):
PTK2, SLC9A1, SHMT1, DUSP9, C9, DDX25, SIX3, NFATC2, CCT6A, RYR2, PCSK4, ADGRE5, TMEFF2, FLT3LG, SLC32A1, DHH, GRIA4, PCDHA1, MCL1, TYRP1, AGTRAP, MMP16, RAB3A, S100A9, IL4,
EPHA2, DNASE1L2, GAP43, TK1, ADIG, MEIS2, WNT3, TEKT1, ELOVL3, CDC25A, LHX1, TENM4, NDEL1, IGF2BP1
